# response to glucose

Organism: Candida albicans SC5314
Source: Gene Ontology annotations
Aspect: biological process
Evidence codes: IDA direct assay; IMP mutant phenotype; ISS sequence or structural similarity

Any process that results in a change in state or activity of a cell or an organism (in terms of movement, secretion, enzyme production, gene expression, etc.) as a result of a glucose stimulus.

Genes annotated directly (1):
- HGT4 (glucose sensor): acts upstream of or within, IDA PMID:17030998; ISS PMID:17030998

Shown not to apply (1):
GPR1

Further genes annotated to more specific terms (10):
- CAALFM_C405970WA (uncharacterized protein)
- CSC25 (Ras family guanine nucleotide exchange factor)
- CYR1 (adenylate cyclase)
- GPA2 (guanine nucleotide-binding protein subunit alpha)
- GPR1 (Gpr1p)
- HGT12 (Hgt12p)
- KEL1 (Kel1p)
- RAS1 (Ras family GTPase)
- SRV2 (adenylate cyclase-binding protein)
- TPK2 (cAMP-dependent protein kinase catalytic subunit)

Identifier: GO:0009749
Synonyms: response to glucose stimulus
Parent terms: is a response to hexose
Child terms with annotated genes: detection of glucose (1); cellular response to glucose stimulus (9)
